xeroderma pigmentosum group E
Xenopus laevis, Alliance of Genome Resources disease annotations

A xeroderma pigmentosum characterized by a mild phenotype that has material basis in homozygous mutation in the DDB2 gene on chromosome 11p11.

Identifier: DOID:0110846
Synonyms: Xeroderma Pigmentosum, Complementation Group E; Xeroderma Pigmentosum V; XP5; XPE; XP, Group E
Parent terms: is a xeroderma pigmentosum
Evidence codes: IEA electronic annotation

Associated genes (2):
- ddb2.S (damage-specific DNA binding protein 2 S homeolog): implicated via orthology, IEA based on DDB2 (Hsa)
- ddb2.L (damage-specific DNA binding protein 2 L homeolog): implicated via orthology, IEA based on DDB2 (Hsa)
